# PMC9712660-41598 2022 24985 MOESM1 ESM.xlsx-vs IPF-IPF DN

Organism: Homo sapiens
Source: Enrichr library Rummagene signatures
Set type: gene sets mined from supplementary tables of open-access papers
Resource: https://rummagene.com/

Labelled down (1283):
AASS, ABCA3, ABCA6, ABCA9, ABCB6, ABCC10, ABCC6, ABCC8, ABHD6, ABL1, ABTB1, ACACB, ACADL, ACAT1, ACAT2, ACCS, ACE2, ACP3, ACR, ACRBP, ACSL1, ACSM3, ACSM5, ACSS1, ACSS2,
ACVRL1, ACYP1, ADAMTS2, ADAMTSL3, ADARB2, ADCY5, ADD1, ADGRB3, ADGRF5, ADGRG6, ADGRL2, ADGRV1, ADH1A, ADH1B, ADH1C, ADHFE1, ADI1, ADIPOR2, ADORA3, ADPRH, ADRA1A, ADRA1B, ADRB1, ADRB2, AFAP1L1,
AFDN, AFF2, AFF3, AFMID, AGER, AGPAT2, AGTPBP1, AGTR1, AHNAK, AJAP1, AJUBA, AK1, AKAP9, AKR1C1, AKR1C2, AKR1C3, AKR1C4, ALCAM, ALDH1L1, ALDH2, ALDH6A1, ALOX12, ALOX15B, ALOX5AP, ALPG,
ALPI, ALPP, AMDHD1, ANG, ANGPT1, ANGPTL1, ANGPTL7, ANK3, ANKFY1, ANKRD2, ANKRD29, ANKS1A, ANXA3, AOC3, AOX1, APOD, APOH, APOL1, APOL2, APOL3, APOL4, ARAP3, ARG1, ARHGAP10, ARHGAP24,
ARHGAP28, ARHGAP29, ARHGAP31, ARHGAP44, ARHGEF10, ARHGEF26, ARMC12, ARMC9, ARRB1, ARRDC2, ARSK, ART4, ASAH1, ASL, ASRGL1, ATOH8, ATP13A4, ATP1A1, ATP1A3, ATP1A4, ATP23, ATP8A2, AUTS2, AXIN2, AZGP1,
B3GALNT1, B3GALT2, B3GNT2, B3GNT7, B3GNT8, BAIAP2, BCAT2, BCL2L2, BDNF, BEND7, BEX1, BEX2, BFAR, BFSP1, BLTP1, BLVRB, BMPER, BMPR2, BMX, BNIP3, BRI3, BRINP1, BTNL9, C2, CA2,
CA3, CA4, CACNA1D, CACNA1H, CACNA2D2, CACNA2D3, CACNB1, CACNB4, CADM1, CALCOCO2, CAMKMT, CAMSAP3, CAPN3, CARD6, CARF, CARMIL1, CASKIN2, CAT, CAV1, CAV2, CAV3, CAVIN2, CBFA2T3, CBS, CCBE1,
CCDC141, CCDC38, CCDC68, CCDC69, CCDC71, CCDC9B, CCK, CCL15, CCL23, CCL26, CCM2L, CCN5, CCNB1IP1, CCNB3, CCND3, CD109, CD163, CD177, CD300LG, CD302, CD36, CD47, CD59, CD5L, CDC25B,
CDC42BPA, CDCA7L, CDH10, CDH13, CDH19, CDH5, CDK19, CDKL1, CDKL5, CDKN1C, CDKN2D, CDO1, CEACAM19, CEACAM21, CEACAM3, CEACAM4, CEBPA, CEMIP2, CENATAC, CERS2, CES1, CES1P1, CFLAR, CGN, CGNL1,
CHML, CHPT1, CHRM2, CHRM3, CIT, CLCN4, CLDN18, CLDN5, CLEC14A, CLEC1A, CLEC1B, CLIC3, CLIC5, CLN3, CLSTN2, CMTM8, CNR1, CNTN6, CNTROB, COA8, COBLL1, COL4A3, COLGALT2, COMTD1, CORO6,
COX4I2, COXFA4L2, CPB2, CPM, CPNE2, CRAMP1, CRK, CRTAC1, CSF2, CSF3R, CSNK2A1, CSNK2A3, CSPG4, CTDSPL, CTH, CTNNBIP1, CTNND1, CTNND2, CXADR, CYB5A, CYBRD1, CYP2B6, CYP2R1, CYP3A43, CYP3A5,
CYP4B1, CYP51A1, DAAM1, DAAM2, DAPK1, DAPK2, DBT, DCXR, DEFA5, DENND3, DERA, DGAT2, DGKG, DHCR24, DHCR7, DIAPH3, DIO3, DIPK1B, DISP1, DKK2, DLC1, DMTF1, DNAH17, DNM2, DOCK11,
DOCK4, DOCK6, DOCK9, DOK4, DSEL, DTNA, DUOX1, DUSP8, EBP, ECHDC3, EDA, EDNRB, EFNA1, EFNB1, EFNB2, EFR3B, EGFL7, EGFR, EHD2, ELAPOR2, ELOVL3, ELOVL6, EMCN, EML1, EMP2,
ENG, ENTREP1, ENY2, EPAS1, EPB41L5, EPDR1, EPG5, EPHB4, EPHB6, ERG28, ESAM, ESRP1, ESRP2, ESYT3, ETV1, ETV5, EXD2, EXOC3L1, EZH1, F10, F11, F2RL3, F8, FABP4, FABP5,
FABP5P3, FADS1, FADS3, FAH, FAM107A, FAM167A, FAM174B, FAM177A1, FAM222A, FAM89A, FASN, FASTKD1, FAXDC2, FBLN5, FBXO9, FCHO2, FDFT1, FDPS, FGD4, FGD5, FGF12, FGFR4, FGGY, FGL1, FGR,
FHDC1, FHOD1, FIBIN, FIGN, FITM2, FKBP1B, FKBP5, FLCN, FLT1, FLT3, FLVCR2, FMN1, FMO5, FNBP1L, FNDC9, FOLR2, FOLR3, FOXA2, FOXF1, FOXO3, FOXP2, FRY, FRYL, FSTL3, FUT1,
FXYD4, FXYD6, FXYD6P3, FZD4, FZD5, FZD8, GAB1, GAL3ST1, GALK1, GALNT15, GALNT18, GATA2, GBA2, GBGT1, GCAT, GCNT2, GCOM1, GDF10, GEMIN5, GFOD1, GGT1, GGT2P, GGT3P, GGTLC1, GGTLC2,
GGTLC3, GHR, GIMAP1, GIMAP8, GIT1, GJA4, GJC3, GLCCI1, GLDN, GLO1, GLT1D1, GLUL, GNA11, GNAQ, GNMT, GORASP1, GPC3, GPD1L, GPER1, GPIHBP1, GPLD1, GPM6A, GPM6B, GPR141, GPR146,
GPR157, GPR20, GPR4, GPX3, GRAMD2A, GRIA1, GRK5, GRM8, GSTCD, GSTM1, GSTM4, GSTM5, GTF3C3, H2AC20, H2AC4, H2AC8, H2BC5, HACD1, HACD2, HAGH, HAL, HBS1L, HCLS1, HDAC6, HECW2,
HEY1, HHIP, HIF3A, HIP1, HIP1R, HIRIP3, HLF, HMBOX1, HMGCS1, HOGA1, HOPX, HOXA5, HOXA6, HPCA, HPCAL1, HPGD, HPN, HRCT1, HSBP1L1, HSD17B4, HSD17B6, HSPA12B, HSPA2, HTATIP2, HTT,
HYAL1, HYAL2, IBA57, ICAM2, ID1, IFNGR1, IGSF10, IL15RA, IL16, IL17RB, IL17RE, IL18R1, IL18RAP, IL1R2, IL22RA1, IL33R, IL6R, IL6ST, IMPA2, INMT, INPP5A, INPP5K, IP6K3, IRS2, ISY1,
ISY1-RAB43, ITGA10, ITGA2B, ITGA8, ITLN1, ITLN2, ITSN2, IVD, IZUMO1, IZUMO4, JADE1, JAM3, JCAD, JPH1, KANK2, KANK3, KANK4, KAT6B, KBTBD3, KBTBD7, KCNB1, KCNJ8, KCNK3, KCNMB4, KCNS1,
KCTD14, KDR, KHDRBS2, KIAA0319, KIAA0408, KIAA1549, KIDINS220, KIF13A, KIF1C, KIR2DL1, KIR2DL2, KIR2DL3, KIR2DL4, KIR2DL5A, KIR2DL5B, KIR2DP1, KIR2DS1, KIR2DS2, KIR2DS3, KIR2DS4, KIR2DS5, KIR3DL1, KIR3DL2, KIR3DL3, KIR3DP1,
KIR3DS1, KLF13, KLF15, KLF9, KLHL24, KLRG2, KRIT1, KRT72, KY, LAMA2, LAMA3, LAMA5, LAMB1, LAMC1, LAMC3, LAMP3, LCN6, LDHD, LEPR, LGI3, LGI4, LIFR, LIMCH1, LIMS2, LIN7A,
LMO7, LMTK1, LMTK2, LNX1, LONRF3, LPCAT3, LPL, LRATD2, LRCH2, LRP1B, LRRC3, LRRC31, LRRC32, LRRC36, LRRK2, LRRN3, LRRTM2, LSAMP, LSS, LURAP1L, LYPD5, LYSMD4, MACF1, MACROD2, MAGI1,
MAMDC2, MAN2A2, MAN2C1, MAOA, MAP2, MAP2K5, MAP3K13, MAP3K6, MAP4K2, MAPK13, MAPK14, MAPK4, MAPT, MARVELD2, MATN3, MAVS, MBIP, MCCC1, MCEMP1, MCF2L, MECOM, MED17, MEF2A, MEIS1, MEIS2,
MERTK, MFAP3L, MFGE8, MFNG, MFSD2A, MGAM, MGAT3, MGLL, MGST1, MID1IP1, MIER2, MIGA1, MINDY1, MINDY4, MKLN1, MKNK2, MLH3, MLPH, MLX, MLXIPL, MMAB, MME, MMP25, MMP28, MMS19,
MMUT, MPO, MPP3, MPPE1, MRPL43, MRTFB, MS4A15, MSANTD2, MSH4, MSMO1, MST1, MST1L, MT1X, MT2A, MTARC1, MTARC2, MTERF2, MTRR, MTSS1, MUCL3, MXD3, MYL3, MYLIP, MYO1C, MYO9A,
MYOT, MYRF, MYZAP, N4BP1, NAA15, NAGS, NANOG, NANOGP1, NANOGP8, NAT8, NAT8B, NAV2, NBEAL2, NCKAP5, NCOA3, NCR1, NDRG2, NDRG4, NDUFA10, NEBL, NECAB1, NECAB3, NEDD4L, NEDD9, NEK3,
NES, NETO2, NEXN, NFE2, NFIC, NHEJ1, NHERF2, NID1, NIM1K, NIPA1, NIPAL3, NISCH, NKAPL, NKD1, NKPD1, NKX2-1, NLRP12, NOL3, NOL4L, NOS1, NOSTRIN, NOTCH4, NOVA2, NOXO1, NPNT,
NPR1, NPR3, NPTX1, NQO1, NRBP2, NRGN, NRN1L, NRTN, NTNG1, NTRK3, NUDT16, NUP58, NXF3, OBSCN, OCLN, ODAM, OGDH, OLAH, OLFM4, OLFML2A, OPHN1, OPLAH, OPN3, OR5I1, OR7A10,
OR7A17, OSGIN1, OTC, OTULINL, P2RY1, P2RY12, P3H2, PABPC5, PACSIN3, PALD1, PALM2AKAP2, PAPSS2, PAQR5, PARD3, PARD6B, PATJ, PCBP2, PCDH1, PCDH11X, PCDH11Y, PCDH12, PCDH9, PCDHAC2, PCDHGA3, PCDHGC3,
PCOLCE2, PCP2, PCSK2, PCSK9, PCTP, PCYOX1, PCYT2, PDE6A, PDE8B, PDGFRA, PDK4, PDLIM2, PDZD2, PELO, PEX13, PF4, PF4V1, PFKFB2, PGC, PGD, PGS1, PHACTR1, PHACTR3, PHEX, PHYHD1,
PICK1, PID1, PIK3C2A, PIK3R1, PINK1, PIP5K1B, PIR, PITPNM2, PKDCC, PKDREJ, PKHD1L1, PKN3, PKNOX2, PLA1A, PLA2G12B, PLA2G1B, PLA2G3, PLA2G4F, PLAAT3, PLAG1, PLCB2, PLCE1, PLCXD1, PLCXD3, PLEKHA7,
PLEKHG3, PLEKHM3, PLIN2, PLIN5, PLLP, PLXNA2, PMM1, PNMT, PNPLA7, PODXL, POLR2M, PON2, POPDC2, POPDC3, PPARG, PPARGC1B, PPEF1, PPFIBP1, PPL, PPP1R13B, PPP1R14A, PPP1R21, PPP1R3E, PPP1R9A, PPP2R2D,
PPP2R5A, PPP3R1, PPP4R4, PRDM16, PRDM2, PRDX6, PRELP, PREX1, PRKAB2, PRKAG2, PRKAR2B, PRKCD, PRKCE, PRKD1, PRKN, PRODH, PROSER2, PRR15L, PRR16, PRRG4, PRTG, PRX, PSRC1, PTEN, PTH1R,
PTPN21, PTPRB, PTPRG, PTPRM, PTPRR, PTPRS, PXMP4, QDPR, QKI, RAB11FIP1, RAB11FIP2, RAB17, RACGAP1, RAD18, RAD21, RADIL, RADX, RAI2, RALGAPA2, RAMP2, RAMP3, RANBP3L, RAP1GAP, RAPGEF2, RAPGEF4,
RAPGEF5, RAPH1, RASIP1, RASL10B, RASSF7, RBM26, RBP2, RCSD1, RDX, RENBP, REPS2, RETSAT, RGN, RGS9BP, RHOBTB2, RHOT1, RICTOR, RIDA, RILP, RIMKLA, RIMS3, RIMS4, RIN2, RIPOR2, RIPPLY3,
RMDN2, RMND5A, RNASE2, RNASE3, RNF112, RNF128, RNF144B, RNF182, ROBO4, ROR1, RPP25, RPS4X, RPS6KA2, RPUSD3, RRAS, RS1, RTKN2, RUNX1T1, RXFP1, S100A14, S100A4, S100A8, S1PR1, SACM1L, SAP30,
SASH1, SBF2, SCAI, SCD, SCEL, SCN1A, SCN7A, SCNN1A, SDCCAG8, SDR16C5, SEC14L4, SEC22C, SECISBP2L, SELENBP1, SEMA3B, SEMA3E, SEMA3F, SEMA5A, SEMA6A, SEMA6D, SEPTIN4, SERINC3, SERPINA3, SERTM1, SESN1,
SESTD1, SETD4, SETD5, SGCG, SGF29, SH2D3C, SH2D4A, SH3BGRL2, SH3BP5, SH3D19, SH3GL2, SH3GL3, SHANK2, SHC3, SHE, SHMT1, SHROOM2, SHROOM4, SIAE, SIGLEC10, SIGLEC11, SIGLEC14, SIGLEC16, SIGLEC5, SIMC1,
SIRPD, SIRT4, SLAIN1, SLC10A4, SLC11A1, SLC14A1, SLC16A12, SLC19A3, SLC1A1, SLC22A15, SLC22A3, SLC25A16, SLC25A18, SLC25A38, SLC25A5, SLC26A2, SLC26A9, SLC27A3, SLC2A12, SLC31A2, SLC35D2, SLC35E3, SLC39A8, SLC40A1, SLC44A1,
SLC44A2, SLC48A1, SLC51B, SLC68A1, SLC6A4, SLC7A7, SLCO1A2, SLCO2A1, SLCO4A1, SLCO4C1, SLFNL1, SLIT2, SMAD6, SMAD7, SMAGP, SMARCA5, SMCO3, SNRK, SNTB1, SNX24, SNX25, SNX27, SORBS2, SORT1, SOSTDC1,
SOX1, SOX13, SP100, SP5, SPARCL1, SPDYE4, SPEN, SPIN4, SPOCK1, SPOCK2, SPRING1, SPRY4, SPRYD7, SPSB2, SPTBN1, SPTSSA, SRGAP2, SRPX, SSTR1, ST6GALNAC3, ST6GALNAC5, ST7, STARD13, STARD3, STARD7,
STARD8, STX11, STX12, STX3, STX6, STXBP3, STXBP4, STXBP6, SULT1A1, SULT1A2, SULT1A3, SULT1A4, SULT1B1, SULT1C3, SULT1C4, SUN2, SUSD2, SVEP1, SYBU, SYCP2L, SYF2, SYN2, SYNE1, SYNPO2L, SYT15,
SYT15B, SYTL4, SYTL5, TACC2, TAF1C, TAFA4, TAL1, TALDO1, TAMALIN, TAOK2, TAOK3, TAS1R1, TBC1D20, TBCE, TBX2, TBX3, TBX5, TBXAS1, TCAP, TCEANC, TCF21, TCN2, TCTA, TDRD9, TECPR1,
TECPR2, TECTA, TEK, TENT5B, TEX47, TFCP2L1, TFPI, TGFBR2, TGFBR3, THRA, THSD1, THSD7A, TIMP3, TIMP4, TJP1, TJP2, TKT, TLR4, TM7SF2, TMEM100, TMEM106C, TMEM125, TMEM139, TMEM140, TMEM204,
TMEM243, TMEM245, TMEM26, TMEM37, TMEM38A, TMEM41B, TMEM74B, TMEM87A, TMEM97, TMOD1, TMSB15A, TMTC1, TNNC1, TNNT2, TNS1, TNS2, TNS3, TOLLIP, TOM1L1, TOX2, TPM1, TPO, TPPP2, TPST2, TRAK2,
TRIM25, TRIM56, TRIM58, TRIM7, TRNP1, TRPC3, TSC22D3, TSPAN12, TSPAN13, TSPAN14, TSPAN7, TSPYL2, TTC39A, TTLL7, TTN, TUFT1, TXNIP, TXNRD1, TXNRD2, UBTD1, UCHL5, UGT2B10, UGT2B11, UGT2B15, UGT2B17,
UGT2B28, UGT2B4, UGT2B7, ULK2, UNC13B, UNC13D, UPK3B, USHBP1, USP13, USP44, USP53, USP54, USP8, VAMP3, VAMP5, VEGFA, VEGFD, VEPH1, VGLL3, VIP, VIPR1, VPS13D, VSIG10, VSX1, VWF,
VXN, WASF3, WASHC2A, WASHC2C, WDSUB1, WFDC12, WFDC5, WFIKKN1, WFS1, WNT3A, WNT7A, WSCD1, WWC2, XIRP2, XK, XKR6, XTBD1, YEATS2, ZBTB16, ZBTB8A, ZC3H7B, ZFHX3, ZHX3, ZNF106, ZNF185,
ZNF23, ZNF366, ZNF385B, ZNF467, ZNF641, ZNF704, ZNF880, ZXDC

Study: PMC9712660
